# aspartylglucosaminuria

Organism: Drosophila melanogaster
Source: Alliance of Genome Resources disease annotations
Evidence codes: IEA electronic annotation

A lysosomal storage disease that is characterized by delayed speech at 2-3 years of age, has material basis in mutations in the AGA gene that result in the absence or shortage of the aspartylglucosaminidase enzyme in lysosomes, preventing the normal breakdown of glycoproteins.

Associated genes (3):
- CG10474 (uncharacterized protein): implicated via orthology, IEA based on AGA (Hsa), Aga (Mmu)
- CG1827 (uncharacterized protein): implicated via orthology, IEA based on AGA (Hsa), Aga (Mmu)
- CG4372 (uncharacterized protein): implicated via orthology, IEA based on AGA (Hsa), Aga (Mmu)

Identifier: DOID:0050461
Synonyms: AGA deficiencies; AGA deficiency; AGU; aspartylglucosamidase (AGA) deficiency; aspartylglucosamidase deficiencies; aspartylglucosamidase deficiency
Parent terms: is a lysosomal storage disease
